# positive regulation of macrophage differentiation

Organism: Sus scrofa
Source: Gene Ontology annotations
Aspect: biological process
Evidence codes: IBA biological aspect of ancestor; IEA electronic annotation

Any process that activates or increases the frequency, rate or extent of macrophage differentiation.

Genes annotated directly (2):
- IL34 (interleukin 34): involved in, IBA; IEA
- CSF1 (colony stimulating factor 1): involved in, IBA; IEA

Genes annotated directly: involved in, IEA (4):
- HCLS1 (hematopoietic cell-specific Lyn substrate 1)
- HSF1 (heat shock transcription factor 1)
- RIPK1 (receptor interacting serine/threonine kinase 1)
- TRIB1 (tribbles pseudokinase 1)

Further genes annotated to more specific terms (1):
- TGFB1 (transforming growth factor beta 1)

Identifier: GO:0045651
Synonyms: up regulation of macrophage differentiation; up-regulation of macrophage differentiation; upregulation of macrophage differentiation
Parent terms: is a positive regulation of myeloid leukocyte differentiation; is a regulation of macrophage differentiation
Regulates: positively regulates macrophage differentiation
Child terms with annotated genes: positive regulation of microglia differentiation (1)
